# ejaculatory duct

Organism: Drosophila melanogaster
Source: FlyBase phenotype annotations (phenotypic class, or the anatomical structure affected)

Unpaired duct that connects the male accessory glands and vasa deferentia to the aedeagus in the adult male genitalia. It is divided in an anterior ejaculatory duct and a posterior ejaculatory duct, separated by the ejaculatory bulb (Miller, 1941).

Genes whose perturbation gives this phenotype (2):
- Decay (Death executioner caspase related to Apopain/Yama): Decay<d07129> PMID:21120926
- Fas2 (Fasciclin 2): Fas2<spin> PMID:12702654

Further genes annotated to more specific terms (4):
Btk, hh, loco, Pvf1

Identifier: FBbt:00004965
Parent terms: is a male-specific anatomical entity; is a duct; part of adult; part of male reproductive system
Child terms with annotated genes: ejaculatory bulb (2); ejaculatory duct epithelium (2)
